# tumor necrosis factor binding

Organism: Xenopus tropicalis
Source: Gene Ontology annotations
Aspect: molecular function
Evidence codes: IBA biological aspect of ancestor

Binding to tumor necrosis factor, a proinflammatory cytokine produced by monocytes and macrophages.

Genes annotated directly (1):
- tnfrsf1a (TNF receptor superfamily member 1A): enables, IBA

Identifier: GO:0043120
Parent terms: is a cytokine binding
